Regulator (lncRNA or gene): RP5-916L7.2
Species: Homo sapiens
Database: LncTarD

Negatively regulated targets (2):
- MIR328 (microRNA 328): Tongue squamous cell carcinoma, sponge, cell proliferation(+);apoptosis process(-); PMID 30825424
- MIR939 (microRNA 939): Tongue squamous cell carcinoma, sponge, cell proliferation(+);apoptosis process(-); PMID 30825424
